microRNA set: pancreatic polypeptide receptor activity (GO:0001602)
Species: Mus musculus
Database: miEAA, GO Annotations indirect mature

microRNAs (24):
- mmu-miR-105
- mmu-miR-129-1-3p
- mmu-miR-129-2-3p
- mmu-miR-150-5p
- mmu-miR-290a-5p
- mmu-miR-291a-3p
- mmu-miR-292a-5p
- mmu-miR-294-3p
- mmu-miR-295-3p
- mmu-miR-302a-3p
- mmu-miR-302b-3p
- mmu-miR-302d-3p
- mmu-miR-3064-5p
- mmu-miR-3085-3p
- mmu-miR-3087-3p
- mmu-miR-3110-5p
- mmu-miR-329-3p
- mmu-miR-3470a
- mmu-miR-362-3p
- mmu-miR-466f-3p
- mmu-miR-466i-3p
- mmu-miR-5125
- mmu-miR-5127
- mmu-miR-878-5p
